Gene set: protein kinase c activity
Species: Homo sapiens
Database: Harmonizome dataset GO Molecular Function Annotations
Description: Catalysis of the reaction: ATP + a protein = ADP + a phosphoprotein. This reaction requires diacylglycerol. (Gene Ontology, GO_0004697)
Link: http://amigo.geneontology.org/amigo/term/GO:0004697
Set type: molecular function
Association: gene-molecular function associations from curated gene annotations
Measurement: association by literature curation

Genes (16):
PKN1 PKN3 PRKCG PRKD1 PRKCB PRKCI PRKCA CCL3 PRKCE PRKCQ PRKD2 PKN2 PRKCD PRKCZ PRKCH PRKD3
